rest of interstitium of dorsal prostate
Mus musculus, Alliance of Genome Resources curated wild-type expression

Identifier: EMAPA:29820
Parent terms: part of dorsal prostatic interstitium
Aspect: anatomical structure

Genes expressed here (8):
- Wnt9a (WNT family member 9A): (TS28, RNA in situ)
- Lef1 (lymphoid enhancer binding factor 1): (TS28, RNA in situ)
- Kdm1a (lysine (K)-specific demethylase 1A): (TS28, RNA in situ)
- Srd5a2 (steroid 5 alpha-reductase 2): (TS28, RNA in situ)
- Dnmt1 (DNA methyltransferase 1): (TS28, RNA in situ)
- Rspo3 (R-spondin 3): (TS28, RNA in situ)
- Wnt2b (wingless-type MMTV integration siteWNT): (TS28, RNA in situ)
- Wnt5b (WNT family member 5B): (TS28, RNA in situ)
